# BDV syndrome

Organism: Homo sapiens
Source: GenCC gene-disease validity submissions

Genes (1):
- CPE (carboxypeptidase E): strong (autosomal recessive, Labcorp Genetics (formerly Invitae)) PMID:7663508 PMID:11462236; supportive (autosomal recessive, Orphanet) PMID:34383079

Identifier: MONDO:0859150
